# CDP-glycerol diphosphatase activity

Organism: Bos taurus
Source: Gene Ontology annotations
Aspect: molecular function
Evidence codes: IBA biological aspect of ancestor; IEA electronic annotation; ISS sequence or structural similarity

Catalysis of the reaction: CDP-glycerol + H2O = sn-glycerol 3-phosphate + CMP + 2 H+.

Genes annotated directly (1):
- ADPRM (ADP-ribose/CDP-alcohol diphosphatase, manganese dependent): enables, IEA; ISS; IBA

Identifier: GO:0047734
Synonyms: CDP-glycerol pyrophosphatase activity
Parent terms: is a pyrophosphatase activity
